# TBX21 (T-box transcription factor 21)

Organism: Homo sapiens
Source: ChEA3 tissue library, breast
Content: genes co-expressed with the factor in samples of this tissue

Co-expressed genes (300):
CXorf65 RD3 MKRN9P EFHB RP11-1217F2.22 RP11-72M10.7 IL2RG GFRA2 SEMA6D CCNYL3 CTD-2553L13.7 ENPP7P14 RP11-365H23.1 IGKV2-23 EFCAB8 OR51M1 PABPC1P13 RP4-633H17.2 B3GNT2P1 CDH22 MESTP2 OR51G1 MKNK2P1 RP11-388G3.1 IGHV1-12
POTEA RPS26P35 IGHV1OR16-3 NCAPD2P1 NPS SPA17P1 CELA2B RP11-635O16.1 OR3D1P RPS27P12 GPR156 RP11-956A19.1 CFL1P2 RP11-707M1.7 HSPE1P19 RP11-324J13.1 RP11-466F5.4 RP11-56P9.5 RP11-293G6__B.8 RP11-266I3.8 AC152010.1 AC009237.5 OR9S24P IGKV2D-23 RP11-738O11.13
GU182357.6 TAAR9 KRTAP2-5P RP11-468N14.5 RPS21P8 RP1-281E18.1 REXO1L4P CHEK2P5 SETD6P1 IGLV7-35 FAM90A7 MED28P5 FAM90A21P RP11-170L3.5 RPP40P1 RP11-399L7.3 CTD-2302A16.2 RPS5P7 RP5-945F2.1 RP11-502M1.1 TUBB4BP4 YR211F11.2 RP11-32P22.1 PYDC2 OR4A5
GM2AP1 CPLX3 KIR2DS5 RP11-776A13.4 RP11-113C12.2 MAP1LC3P BOD1L2 SFTPC RP4-591B8.3 IGKV1D-22 OR8U3 RPL7L1P12 RNF5P1 RP11-1053O12.1 RP11-210H10__A.1 HOXA13 NR4A3 OR5M5P RP11-96J19.1 AL590762.11 KCNT1 PDLIM1P2 PABPC1P12 RP11-1217F2.19 PCDH8P1
CTSLP1 DRD5P2 CCDC28A-AS1 RP11-15E1.6 TMEM100 HMGB3P14 SMARCE1P4 IGKV1-22 RP11-1007J8.1 CCDC102A KB-288A10.17 RP11-216P16.7 OSBPL9P1 GLULP3 OR12D3 KRTAP13-4 RPL36AP35 CTD-2272G21.2 RP11-472G23.3 AC006987.5 AC007312.3 RP11-107C10.1 CYP46A4P TRGVB RP11-496I2.4
HMGN2P39 RP1-241P17.7 HOXA11 BNIP3P36 RP11-361A21.3 RPL3P7 RP11-754I20.1 AP000351.3 MEMO1P4 RP11-94P14.1 TFPT DEFB113 IMPDH1P6 OR5AM1P MTCO3P10 RPA2P3 RPSAP10 NKX6-2 RP11-392A14.9 EGLN3P1 RP11-1109M24.12 ARL2BPP6 AC004754.3 METTL15P3 GPRASP3P1
TEX36 KIR2DS1 RP11-158D2.1 YBX2P1 TPT1P9 RP11-735A19.3 RP4-777G9.1 AC090774.2 AC004987.9 RP11-44F14.4 OR4K6P ZNF45 TRAPPC2B RP4-785G19.2 FUT7 MTND5P6 CNN2P3 AC128677.3 EIF2S2P2 RP11-1H8.4 RP11-197O8.1 RP11-626K17.5 FAM151B AL590763.16 MARCHF3
RP11-157L3.11 PDLIM1P3 RP11-30P6.1 RP5-1050K3.3 SLC10A6 SLC25A6 PCARE NPIPB1P RPL35AP21 CNN2P2 RP11-81A1.8 SLC7A9 EGLN2 AC006987.6 SPTLC1P4 SH2B1 RP11-468N14.1 ZNF735 AC002429.5 LRIT1 XTBD1P1 COLEC11 BRD7P4 COX4I1P2 HS3ST5
TRPV3 IFNA21 KRT18P64 MTND4LP7 RP11-152F13.10 RP11-479A21.1 CFAP77 RP11-511I11.2 RP11-1029M24.1 MTND4P4 RP11-79C23.1 ALOX12P2 RP11-1217F2.21 LINC00328-2P RP11-493E3.1 UBL4B AC004022.8 AC002366.3 PABPC1P8 AP1S2P1 CASQ1 TYRO3P RP11-5P18.10 AKAP8P1 RPS4XP12
VENTXP4 LHCGR SYN1 RPL7L1P9 RP11-310H4.6 ZNF679 OSTCP5 RP11-404O13.4 ANGPT4 OR7E62P TSPAN10 RP11-989E6.11 CEACAM22P RP11-466F5.3 CDX4 BORCS8P1 RP11-457M11.6 SPMIP7 RPL10AP5 SMARCE1P3 FOXO4 MTCYBP29 OR2T11 WDR75 DTX2P1
TSPYL6 GRIA3 RP11-548K12.10 AC125634.1 TRMT112P3 PIK3C2B FAM90A10 SYT7 RGSL1 RP11-501C14.9 BAZ2A KLF2P2 STAT4 PZP2P ZP3RP GOLGA8IP GXYLT1P3 SFT2D3 MT1HL1 RP11-29O6.2 RP11-153I24.5 RP11-644F5.12 ZNF610 KLHL26 WBP11P1
ESRRA KARS1P2 TMEM221 OFD1P17 RAP1GAP RP11-822E23.6 KLRG1 ADAM21P1 RP11-548K12.3 RPSA2 NUDT1 MTATP6P19 RP11-568G11.4 RPSAP4 RP11-366M4.14 KNOP1P5 CFL1P3 OR7E122P FOLH1B PHF5AP1 CHIAP2 RP1-168P16.3 HERC3 NCAPH2 GFI1
